Pbrm1 (polybromo 1) (part 4 of 4)
Mus musculus, TFLink, small- and large-scale evidence

Targets, continued:
Ccdc12, Fam32a, Fam174c, Shprh, Uprt, H2az1, Odf2, Vps37a, Zdhhc19, Opn3, Tmc4, Hace1, Snx30, Cenpf, Ercc5, Glmp, Pycr1, Polr2i, Ttc21a, Vps18, Sppl2a, Eif3a, Ip6k2, Atrip, Antkmt,
Osbpl10, Cldn23, Tmc8, Tle1, Bcorl1, Mydgf, Cep83, Cpn1, Akr7a5, Ap4e1, Snf8, Mrm1, Lrrc28, H2-T5, Asphd1, Them7, Dcaf7, Gorab, Pms1, Enpp5, Plekhb1, Tada1, Rbsn, Ahdc1, Coro1a,
Dhrs3, Icam1, Marchf6, Slc38a6, Tsc22d2, Zfp568, Sms, Thada, Cnbd2, Slc29a1, Kcna4, Gm10190, Gm15557, Adat3, Ykt6, Slc16a11, Cdkn2aip, Sertad1, Pex6, Slc17a3, Ptrh1, Tacc1, Pigr, Ctxnd1, Lin54,
Dnajb6, Arl2bp, Mboat2, Snrpe, B4galnt4, Myl12b, Adk, Get1, Gm5089, Slc61a1, Tor1aip2, Cadm2, Zfp174, Rybp, Dnajb2, Fryl, Hpcal1, Iftap, Nr1d1, Rnpep, Mtrex, Nphp1, G6pdx, Shcbp1l, Hoxd8,
Ube2o, Coa8, Pias2, Angptl2, Ppp1r2, Rbck1, Uhrf1, Zmynd12, G2e3, Prkrip1, Hnrnph1, Cyp2s1, Prrc2b, Ccn2, Taf5, Gimap9, Brd7, Ugt1a6b, Kiaa1522, Mcm3ap, Apoc2, Timm13, Prpf31, Lix1, Dnase1,
Grpel2, Nsmce2, Pitpnc1, S100a6, Pgam1, Psrc1, Tert, Trmt10c, Msantd2, Cerk, Cdk8, Rnf44, Vps41, Lck, Clhc1, Ttc21b, Trmt9b, Slc25a35, Ccdc90b, Wdr75, Cpsf4l, Gm8113, Mthfr, Acbd6, Dgat1,
Wipi1, Igf2r, Mettl27, Cdan1, Tubgcp3, Lpcat2, Ksr1, Add1, Ube2e3, Fez2, Seh1l, Matcap1, Tmem200b, Pop1, Rprd1a, Arl14ep, Atp6ap2, C1galt1, Maml1, Rbm4b, Prodh, Rps6ka3, Zxdc, Drc3, Lpin2,
Tbc1d23, Tubg1, Ephb3, Stk40, Zfp81, Ets1, Ca9, Cpsf2, Il10, Inpp4a, Mbnl2, Mnd1, Polr3d, Dohh, Csnk1e, Plxna3, Sacs, Dlk2, Rasa2, Tcf25, Tor1b, Dnajc1, Vcpip1, Gla, Rubcn,
Acox1, Clec2l, Sar1b, Zfp410, Mreg, Ptk2b, Rcor3, Atl3, Ndufv1, Pank3, Cyp8b1, Dcun1d5, Klhl12, Wdr76, Rnh1, Cr1l, Ankle2, Agtrap, Gm37240, Skil, Mbtps2, Atp2a2, Brsk2, Nat10, Syngr4,
Rcc2, Lgr5, Abl2, Zfp2, Pign, Cfap45, Moap1, Urb1, Blcap, Ttll13, Zfp808, Tln1, Sned1, Cemip, Utp25, Atp11b, Fan1, Zfp771, Usp46, Slc25a3, Zbtb26, Klhl36, Nectin1, Nkx6-1, Ss18l2,
Relt, Wdr26, Tex10, Lcorl, Mxra7, Pax5, Cmas, Taf1c, Azin2, Cfap126, Sbds, Prr12, Mlx, Tgfb1, Sdc3, Zfp112, Macroh2a1, Tyro3, Zfp784, Spata32, Prkag3, Eef1e1, Ahsg, Mutyh, Camk2g,
Ly96, Casp6, Plcg1, Tasp1, Zfp11, Ppp1r9b, Ube2d2a, Mta1, Cdk7, St3gal3, Prkcsh, Lrrc59, Slc25a51, Ptpn2, Caap1, Arhgef12, Dst, Esco1, Zfp759, Ehmt1, Inhba, Rpl12, Ska2, Fbxo33, Sbf2,
Zfp24, Dusp28, Xpnpep1, Fchsd2, Cox11, Snap47, Leng1, Pitpnm2, Ube2w, Zc2hc1c, Mogat1, Hat1, Pigx, Tent4a, Gpx7, Ccdc149, Ptprj, Mybbp1a, Arl6ip4, Tubb4a, Zfp438, Tmem33, Tspyl4, Nae1, Hgd,
Ift52, Lzic, Gpbp1l1, Pcdh1, Tom1l2, Mterf2, Klf16, Slc7a11, Cpne4, Rnf26, Klf15, Dzank1, A530084C06Rik, Slc2a4, Mtx1, Jpt2, Herc2, Tmem253, Fbxl14, Ipo8, Cdc42bpb, Slc25a5, Spata17, Ifna4, Cecr2,
Htra2, Tcf12, Sfta2, Polr1c, Cldn15, Tcf15, Yrdc, Gpr35, Agl, Ppp2r5b, Gmpr2, Eif3m, Eral1, Lrrk1, Ube2r2, Gng10, Gpr146, Dnajc12, Fbxo8, Pm20d1, Acacb, Eef1akmt4, Hfe, Pet117, Mapda,
Tfpt, Birc3, Sh3tc1, Timm10, Zfp493, Dsc2, Lamtor2, Smurf2, Ankrd46, Satb2, Sync, Ppp1r15a, Commd3, Ngdn, Mep1a, Ccdc124, Serpinb6a, Sgtb, St6galnac2, Gsta1, Tnfaip1, Aph1a, Asic5, Mrpl48, Cers5,
Alg2, Grip2, Lrrc47, Pot1b, Ensa, Tnks, Hic2, Rexo2, Phf5a, Mettl17, Tfip11, Dusp16, Pawr, Accs, Naa12, Tjap1, Zfp92, Thoc2, Lmbrd2, Pals1, Adam15, Rps6ka2, Ube2t, Pcyox1l, St8sia3,
Kdm5c, Slc30a9, Gpaa1, Katnb1, Aimp1, Zfp622, Tmprss6, Ercc6, Elmo3, Aldob, Zfhx2, Usp6nl, Flcn, Nasp, Bsn, Srpk1, Synj2, Acsm1, Zfp367, Tubgcp5, Trp53bp2, B230217C12Rik, Acat2, Gucd1, Xndc1,
Junb, Rnf216, Cog3, Poglut3, Chd1l, Trmt11, Zc3h4, Fkrp, Slc25a32, Ca8, Ociad2, Stbd1, Ankrd50, Wac, Exd1, Nob1, Uck1, Magi1, Hcn3, Scaf4, Ldb3, Acat1, Zranb3, Vps13c, Spats2,
Ppard, Agk, Krtap3-1, Slc25a19, Zfp551, Rgl3, Kif20a, Rpl6, Ssbp2, Smarcc2, Gsto2, Rell1, Man2a1, Ddx51, Lrguk, Ctsa, Mnmip1, Mief2, Scamp3, Sdr39u1, Nudt6, Pkd1l1, Senp8, Lpin1, Hspa4,
Actr3, Csnk1g3, Sdr42e1, Appl2, Dscc1, Zfp334, Itga3, Map9, Plekha1, Ggnbp2, Nfe2l1, Irs1, Fyb2, Inhca, Rpap3, Mycbp2, Cps1, Uqcr11, Gbp9, Prc1, Pole4, Msx1, Zrsr2-ps1, Paqr5, Lsm2,
Ubtd2, Ranbp9, Mphosph6, Pacs2, Vav1, Nsmaf, Adcy10, Psma2, Zfp646, Tbc1d31, Jpt1, Cep128, Ucp2, Akap9, Rnft1, C4bp, Cebpz, Inf2, Arih1, Mfsd11, Lrig2, Gm13278, Gpat3, Cog1, Fabp3,
Tlr3, Nol4l, Hist1h2ap, Atp7a, Atf1, C2cd3, Gmeb1, Atp9b, Atf7ip2, Elovl1, Twf2, Alg14, Polr2a, Xpot, Rpl19, Septin4, Pccb, Vsir, Mix23, Hs6st1, Macf1, Prkch, Brd2, Rhobtb3, Ttl,
Atp4a, Rnf215, Marf1, Pomgnt2, Gpr180, Asic1, Hps3, Smim7, Rab4b, Bzw1, Sds, Myo7b, Tmem107, Ddx19b, Sec14l2, Rpl28, Dgcr6, Ttc16, Miip, Supt6, Atp9a, Gtpbp2, Rab11fip4, 4930503L19Rik, Slc11a2,
Lyplal1, Nsfl1c, Atp2c2, Slc52a2, Vwce, Txnl1, Prob1, Prkag2, Far1, Exph5, Fam222a, Ncln, Zranb2, Cib2, Gbx1, G3bp2, Stmn1, Igf1, Tubgcp4, Cep135, Dnttip1, Traj4, Zfp341, Mtrf1l, Heatr5b,
Shmt2, Dmtf1, Fmnl2, Melk, Msrb2, Rtkn2, Tgtp1, Snrnp25, Hexa, Fbxl15, Rrp12, Ccnb1, Usp2, Ammecr1l, Zfp994, Nfxl1, Aamdc, Rgs22, Tapt1, Anln, Ift20, Tprkb, Myef2, Hycc1, Xbp1,
Adnp, Rnf111, Gdap2, U2af1l4, Cd101, Clybl, Pigt, Kazald1, Prelid1, Tab1, Lipt2, Abca3, Rgl1, Wbp1l, Dhx16, Edc3, Nfe2l2, Rab30, Rack1, Gm14410, Atp10b, Ercc4, Psmb7, Fam169b, Pals2,
Coq7, Msmo1, Zfp764, Cspg5, Aldh1a7, Rpl7l1, Stau1, Cdkn2c, Kat8, Aox1, Pcbp1, Chrnb1, Slc51b, Gphn, Hdhd5, Ptp4a1, Mfge8, Fbxo17, Wsb2, Ebf3, Dclre1a, Sh3tc2, Epm2a, Tmtc3, Napb,
Nfkbil1, Tspan5, Tfcp2, Mpst, Cep131, Inmt, Sec61g, Tcea2, Zswim8, Gatad1, Tubd1, Dlg3, Atxn7, Polr3gl, Poln, Plcl1, Rpl36, Tifa, Galnt1, Irf3, Ywhag, Irx3, Cpne5, Ccdc47, Hccs,
Gars1, Unc5cl, Cipc, Mrpl23, Tbl1x, Rassf3, Coa6, Bltp1, Ago2, Pyroxd1, Llgl2, Epop, Ankrd33b, Prpf40a, Zfp874b, Slc7a15, Rangap1, Gm10699, Mzt1, Sptbn4, Specc1l, Duoxa2, Fam241a, Dync1li1, Ubr3,
Sgo2, Nrn1, Slc12a4, Gata6, Nipa2, Pcbd2, Kctd15, Fbxo36, Ubc, Mpi, Smlr1, Stag1, Ppp1r3f, Tnfrsf14, Cadps2, Nt5c3, Sec16b, Pick1, Apex1, Lhx3, Cln8, Mnx1, Zdhhc20, Alyref2, Slc35d2,
Galnt7, Nradd, Gm27029, Dnal1, Slc25a40, Abat, Hnmt, Ndufaf8, Ptpdc1, Trim13, Syap1, Slc39a7, Kiaa0895, Magoh, Esco2, Frat1, Ccnyl1, Txn1, Suco, Cnr2, Ifi44, Fam13b, Pmpcb, Itgb1, Angel1,
Mrpl20, Nup35, Tob1, Fis1, F11, Pdss2, Fuca2, Sap30l, Taz, Serbp1, Idi1, Yipf3, Chtf18, Polr1b, Zfp354c, Etl4, C8b, Spry1, Ifnlr1, Ano9, Vasp, Tet2, Dync1i2, Ces2g, Dagla,
Adss2, Immp1l, Dpy19l3, Acot4, Rrbp1, Foxf1, Ccdc73, Slc17a9, Atp8a2, Wdr59, Erap1, Nkain1, Eaf2, Tyw1, Trex2, Dusp22, Depdc7, Slc39a8, Rasl2-9, Mgst2, Nup107, Tut4, Mtus2, Nup93, Serf2,
Far2, Tcf24, Megf9, Ogfod2, Dkc1, Wdr47, Pars2, H2-T23, Dr1, Slain2, Mtap, Lcp1, Mvd, Fam110c, Nrip3, Atp8a1, Heca, Otop3, Zfp617, Shroom2, Fig4, Gnai2, Fcmr, Klhl42, Lrp1,
Fastk, Pard3, Slc30a1, Stx11, Gpx4, Jrkl, Flywch1, Kifc5b, Vwa5a, Ccnc, Nmi, Ripk4, Rbm19, Nostrin, Fitm2, Csf1, Pcdh19, Gtf2ird2, Etfa, B4galt3, Rbm26, Gtf2h5, Btc, Stk16, Hif1an,
Dpysl2, Spa17, Areg, Ppp4r2, Tspan14, Vcpkmt, Zfp668, Lrrc24, Pnma1, Rnf25, Spsb2, Chd4, Lgals8, Dnajb14, Agrn, Zfp182, Phospho2, Dnajb11, Mrps22, Stx18, Camk2n1, Noxa1, Zfp677, Slc35a5, Vps39,
Cnot8, Lrrfip2, Rnf152, Pik3ap1, H2bc14, Zfp316, Gna14, Larp4, Edrf1, Bud13, Rpp38, Ces2a, Art5, Zmym1, Rfc1, Tmem209, Dusp5, Eif1a, Snapc5, Scoc, Fbp1, Zfp383, Slc22a4, Mmp28, Gca,
Tmem230, Nt5c1a, Stt3a, Rab11a, Prkg2, Ltbr, Cnpy1, Srd5a3, Slc35f6, Cnot12, Ppp2ca, Ppfibp1, Prss16, Socs7, Ahsa2, Necap1, Cd44, Aldoc, Bcdin3d, Ccdc22, Rfx1, Ero1a, Slc25a42, Srpk2, Rtl8b,
B2m, Hoga1, Tmem43, Sfr1, Sertad2, Onecut1, Cln6, C6, Sec23a, Manbal, Ptpn3, Ofd1, Rer1, Gm6034, U2surp, Sh2b3, Btbd6, G6pc3, Egf, Ly6g6d, Siae, Med28, Fam50a, H1f3, Pgap4,
Tspan1, Zfp280d, Met, Tmem132a, Nans, Naa30, Cplane2, Tsacc, Ppp3r1, Spsb3, Rbp1, Wfs1, Wdr62, Rtn4rl1, Cdh2, Rad9b, Rufy2, Arih2, Rfc4, Hpn, Cfap100, Trim26, Gemin6, Arrb2, Zfp932,
Rab6a, Cnot11, Ang, Gm26920, Trim23, Hnrnpl, Copg2, Nrm, Dpagt1, Dipk1b, Pde7a, Cdr2, Ubxn1, Glyr1, Efhb, Rpusd3, Abtb1, Crlf3, Lsm1, Dhx15, Mthfsd, Akr1d1, Ppp5c, Otud6b, Nptx2,
Slc7a5, Orc4, Cdkl1, Kcnh1, Rilp, Dock8, Hpse, Nherf4, Chrna4, Ergic2, Sidt2, Fbxo48, Nfya, Tmppe, Zfp712, Klc4, U2af1, Ppp1r3b, Klhl22, Smim31, Katnal2, Cftr, Mrpl44, Tmem234, Sgms1,
Zfp707, Zdhhc12, Haao, Etfb, Efnb1, Qtgal, Cited2, Rab25, Hsdl1, Odad4, Ldlrad4, Misp3, Slc72a1, Kif1c, Fcgbp, Pdhx, Rundc3a, Chn2, Ints8, Mrps6, Cep63, Spc24, Pkmyt1, Mbtps1, Ugdh,
Nub1, Megf11, Kctd1, Thsd1, Spo11, Ptpru, Gpkow, Phlpp2, St3gal2, Tnrc6b, Dop1b, Limk2, Ulk4, Zfp346, Elavl1, Tomm6, Hectd3, Med27, Map2k1, Slc25a38, Dio1, Nap1l4, Dynlt2b, Gm10306, Tmem151a,
Poll, Frat2, Saraf, S100a1, Lpar3, Eif2ak3, Slc18b1, Nubpl, Abcf2, Fgfr2, Cetn3, Esd, Rab33b, Ptrhd1, Git1, Cwh43, 3300002I08Rik, Copb2, E130208F15Rik, Mrpl12, Nxt2, Tyw5, Fundc1, Klhl11, Fancg,
Zfp809, Sirt6, Vps26a, Ddc, Tldc2, Erh, Wdr90, Kif2a, Crtc3, Kiaa0100, Acaa1b, Atp5me, Psmb4, Cyp20a1, Osbpl11, Elp3, Mak16, Zbtb7b, Rnaseh2c, Smarcal1, Ankrd27, Hspa12a, Mbl1, Tmem120b, Slc16a6,
Timcc, Exoc5, Wdr91, Mfap1a, Samd15, Lag3, Csrp2, Fndc3b, Sp100, Nufip1, Wipf1, Bhlha15, Wdr36, Nxt1, Dynll1, Cyhr1, Hspa2, Acer1, Sphk1, Fbxl16, Arhgap17, Hnrnpa1, Nanos1, Ier3ip1, Napg,
Parp4, Ruvbl2, Ube2s, Tsc2, Secisbp2, Foxo1, Tbc1d22b, Cpe, Tmie, Pdcd7, Trp53bp1, Cyp27a1, Zfp266, Dnai3, Senp5, Crnkl1, Eif3h, Onecut2, Fermt2, Prpf8, Nipal2, Paics, Sorbs3, Gm43302, Arhgef7,
Nek9, Arap2, Slc60a2a, Cherp, Ubd, P2ry14, Man1b1, Bbip1, Adar, Tmem245, Calr3, Trmt6, Acsl6, Cyb5r3, Lrba, Rc3h2, Cdca7l, Plcb2, Nqo1, Zcchc14, Nrap, Abt1, Dicer1, Swt1, Stx6,
Ist1, Kif7, Ripply3, Igf2bp3, Mms19, Gnpat, Fbrsl1, Atrx, Cdkl2, Plscr3, Trim30a, Mfsd1, Tmem165, Myh10, Tmem9b, Sez6, Egfl7, Dus1l, Cox19, Impdh1, Ifi35, Kif26a, Xpa, Tspan12, Ndfip2,
Yipf1, Ddx31, Zwint, Proc, Tpi1, Smim19, Cfap20, Man1a, Hoxa10, Zfp13, Trmt61a, Jagn1, Sh3bgrl3, Cimap2, Slc39a13, Pisd, Zic4, Nr2c2ap, Ltf, Saxo2, Atxn2l, Fam228b, Lrrc42, Zfp618, Tm9sf4,
Sec14l5, Slc16a2, Ccdc34, Dnpep, Alad, Rhbdd2, Cisd2, Lancl1, Srek1ip1, Mob1b, Mtg1, Gstp2, Acp5, Dhrs1, Prpf40b, Taf1, Iffo1, Ppp2r2d, Zfp60, Rsph3b, Fbxl4, Orm3, Slc5a12, Elp4, Adgre5,
Arl4a, Ccdc191, Clp1, Gtf3c2, Rac1, Tmem179b, Fam8a1, Ss18, Tpr, Irgm2, Uaca, Mllt6, Kidins220, Trappc3, Mat2b, Mark4, Ccdc88a, Zpr1, Stx17, Dnajc22, Zgpat, Pard3b, Cracdl, Glud1, Srsf3,
Mtf1, Med29, Bloc1s2, Rai14, Rint1, Lgi3, Gm10720, Inka2, Vrk2, Prr13, Stard10, Chaf1a, Trmt10b, Pias3, Ccno, Rbm12b2, Micall2, Ell3, Snx17, Pgbd1, Diaph3, Myo5a, Stom, Ubxn2b, Stimate,
Asb13, Serp1, Rps27, Cast, Sipa1l3, Inppl1, Polr2g, S100g, Ep300, Traj56, Atp5mg, Dmac1, Ogfr, Bad, Klhl8, Map2k3, Foxq1, Gchfr, Cpq, Ddhd1, 2410002F23Rik, Tgm1, Nedd9, Lmo3, S100a14,
Slc35h1, Adat1, Cd160, Tesk2, Cfl2, Ccdc59, Tmem177, Tfb1m, Rnf34, Sh3pxd2a, Mospd2, Pate2, Pdcd2, Btbd19, Nus1, Trim21, Azin1, Rbbp8nl, Il20ra, Gm9955, Med14, Usf1, Mrpl30, Mturn, Vax2,
Usp11, Kdm5d, Ifit1bl2, Gm21969, Pdcd2l, Syde1, Wdr70, Mob2, Inhbc, Hltf, Birc5, Ppcs, Usp31, Cbln3, Arid5b, Nemp2, Chmp5, Spdye4b, Katnal1, Mcph1, Pqbp1, AA474408, Pde1b, Ociad1, Limd1,
Mtmr10, Terb1, Fbxo3, Zfp418, Pxk, Abcd1, Gba2, Atp2b1, Asxl2, Gm49486, Dedd2, Hibadh, Abi1, Rpn2, Eif2b5, Phtf2, H2ac25, Slc4a2, Mbd3, Ubox5, Nat8f3, Zbtb7a, Map3k11, H2ac15, Sox13,
Insl6, Fam174a, Ndufaf3, Grm8, Map2k5, Sec61a1, Ankrd39, Tmem38a, Usb1, Naaa, Cdh3, Tspan17, Zfp180, Ppp1r14d, Hmmr, Gpc5, Ttc23, Mapk14, Mrpl27, Sf3b4, Spdya, Slf2, Hspa4l, Prrx1, Tpmt,
Cdc42ep4, Mal, Rmdn3, Trim40, Cdkal1, Ms4a18, Zfp455, Ap3b1, Thap1, Osbpl2, Ebf2, Tes, Gm20521, Cstf1, Bola1, Fut7, Cog5, Gm20422, Jade3, Gm10715, Fam161b, Mdh1, Efl1, Tmem116, Cenpx,
Uqcrc1, Cep164, Tut1, A630076J17Rik, Tpd52, L3mbtl3, Dctn1, Dguok, Ldaf1, Id1, Foxp1, Rassf1, Myo9b, Hlx, Tkt, Srsf5, Eme2, Lrp10, Ap2m1, Ilf3, Susd2, Abcg1, Zhx3, Ogdhl, Dyrk1a,
Erbb3, Smpd2, Gm28539, Faxc, Dnai7, Tcf7, Prmt9, Dpy19l4, Ptpn4, Hspa9, Prr14, Kcnh4, Tbl3, Coa3, Dusp1, Ubxn6, Wfdc15b, Dpp9, Braf, Cttn, Ulk2, Insig2, Ggnbp1, 4930523C07Rik, Cxcl1,
Bcl2l15, Chchd1, Vezf1, Ddrgk1, Herc3, Sik2, Fam110b, Pdha1, Spcs2, Cox6b1, C5ar2, Amigo3, Peli3, Myo6, Trp53inp2, Stk11ip, Acss2, Exoc3l4, Rcan1, Xrcc3, Lnx2, Cnksr1, Mras, Zc3h6, Pou2af3,
A630001G21Rik, Eif4e, Ctdspl2, Rasa3, Mrps27, Plekha5, Gak, Orai1, Ermp1, Rusc2, Zfp219, Yju2, Efcab11, Arfgap2, Rab39a, Taf4b, Ndufaf7, Ppp1r36, Cyth3, Mcrs1, Acss1, Pcbp4, Lca5l, Mansc1, Fn1,
Lrrc45, Mapk8ip3, Mroh1, As3mt, Fgfbp1, Rbm43, Ganab, Mrpl46, Ston1, Ift57, Anxa11, Papss1, Uqcrc2, Fhdc1, Mecr, Slc12a8, Axdnd1, Acsf2, Tbccd1, Cd82, Edem2, Cimip3, Celsr3, Tm2d2, Slbp,
Myo9a, Gen1, Tceal9, Sash1, Ikbip, Rps19bp1, Glt28d2, Slc25a30, Pik3cb, Igsf5, Rab3a, Fancf, Ipo13, Bcar3, Mus81, Pianp, Fzd8, Chd3, Depdc5, Syt2, Apol7a, Ppp1r16a, Il11ra1, Copg1, Pold2,
Atf4, Ptdss2, Sfxn2, Tmem106c, Slc34a2, Rps14, Gtf2h1, Dop1a, Large2, Atp5f1b, Arl15, Mgam, Kcnj8, Wdfy3, Zfp319, Syvn1, Stx3, Stkld1, Ncapd2, Gm3625, Casp7, Ccl27a, Camk2n2, Mctp1, Rnf207,
Ninj1, Ccdc50, Rnf168, Setx, Tmem150a, Cds2, Aldh1l2, Ppl, Acap2, Mtx2, Mocos, Rbm10, Tmed3, Kat6b, Dsel, Dcp1b, Rora, Meig1, Ifi207, Dnah7b, Meiob, Arfgef3, Gstm4, Ppp1r13l, Rac3,
Zfp523, Phka1, Fkbp14, Neil3, Slc15a1, Dnajc16, Mga, Man2a2, Elovl2, Pebp1, Trub1, Spata7, Mtrr, Chrdl2, Cenpw, Ahcy, Plekhj1, Sh3glb2, Usp48, Cct5, Pea15a, Plaat3, Fubp3, Gprasp3, Mbnl1,
Gprin3, Gria3, Atg101, Abtb3, Plat, Polb, Pax8, Kdm7a, Ankra2, Slc2a9, Shc1, Rbm12, Plekhf2, Tbc1d2b, Ess2, Ptpn12, Hes6, Sult2b1, Ercc6l, Qpctl, Tsga10, Psmd9, Jak3, Serpina6, Rbfox2,
Psip1, Cnot2, Tob2, Nfatc2, Cactin, Septin8, Syndig1l, Rnf103, H2-Q4, Arhgef26, Rars1, Cavin2, Hint2, Atg2b, Pgs1, Paqr3, Slc47a1, Casp8ap2, Pfkfb4, Col4a5, Vcl, Rpa3, Pmaip1, Atp6v1b2, Clock,
Mitd1, Spr, Rbbp7, Dusp14, Cab39, Cdk2, Alg5, Meis1, Dhdh, Fgf1, Sp4, Top6bl, Spsb1, Zfp827, Ilf2, Sh3bgrl, Tkfc, Plekhg6, Kat2a, Dazap2, Rnf2, Ube2g2, Ptges2, Syna, Pla2g6,
Mrpl22, Rmc1, Ube2j1, Ccdc57, Mllt3, Lnx1, Casz1, Kcnj2, Pdcd5, Rhoq, Mrgbp, Arhgap21, Hnrnpdl, Chchd2l2, Eef1d, Pigyl, Trim46, Mavs, Slc17a5, Fam76b, Faap20, Nopchap1, Mosmo, Rps29, Tpm1,
Txndc12, Sertad3, Gpbp1, Fgd4, Mtch2, Tfrc, Eif5b, Ggcx, Polk, Gm11042, 5730596B20Rik, Vps26c, Ulbp1, Zfand5, Actl6b, Ddi2, Slu7, Gorasp2, Ankrd28, Brd3, Neu2, Setmar, Smyd5, Rnf187, Lrfn2,
Vps29, Leng9, Capn7, Gpn2, Rhbdd3, Rpl4, Ndufs8, Ncoa6, Ptdss1, Fam98b, Aqp8, Mtif3, Golm2, Zkscan8, Uvssa, Aggf1, Cbx7, Zdhhc3, Slc30a3, Frmd8, Dna2, Usp53, Rpl27a, Mastl, Kctd3,
Prkab2, Gsc2, Pias1, Mmp24, Bcl11a, Hdgf, Ddx21, Gga2, Hmgcs2, B4galt4, Isx, Gmppb, Nisch, Gm11437, Rwdd1, Lrpprc, Tnks2, Ovol2, Glb1l, E2f7, Mbd6, Morf4l2, Ap4b1, Cmah, Hadh,
Sec61b, Il22ra1, Eri2, Supt4a, Myo5b, Nck1, Xrn2, Cpd, Clec2h, Sh2b2, Zfp872, Taf1a, Dipk2a, Grn, Insc, Spon2, Smarcb1, Gnpda1, Apoe, Sh2d4a, Mmut, Mtdh, Champ1, Jak2, Vps37b,
Slc10a2, Nol6, Fxr1, Akt1s1, Dcun1d3, Tnpo1, Enoph1, Cdk13, Zfp605, Zfp532, Pibf1, Orc2, Ccdc30, Rngtt, Serhl, Pcyt1a, Pcm1, Serinc1, Adh6b, Ctnnbl1, Suv39h1, Rbm41, Klf11, Mlh3, Sphk2,
Adgra1, Smbd1, Gcat, Gpa33, Aspa, Limk1, Lmtk2, Nudt7, Nags, Pkp4, Dlgap5, Clk1, Adipor2, Ankzf1, Ppp2r2a, Cdc73, Cbr4, Rtcb, Dcaf17, Cyb561a3, Mapk11, Kras, Pura, Peli1, Dnmt3a,
Homez, D930020B18Rik, Dhx30, Add3, Coro2a, Kdm2b, Nrbf2, Prcc, Adgrg6, Sh3pxd2b, Yars1, Ston2, Mlst8, Lyset, Aida, Tmem270, Pcnx4, Mtmr2, Lyar, Plod1, H1f0, Fgd1, Nkapl, Gne, Med25,
Map4, Dact1, Colgalt2, Slc35a1, AY074887, Zfp54, Smim3, Rabep2, Stxbp4, Rab8b, Aimp2, Akr1b8, H2-T13, Prkca, Ttc39d, Zfp36l1, Lamb3, Erg28, Nid2, Tcf4, Mnt, Rprd2, Rab28, Tex30, Tbrg1,
Slc16a12, Ifitm3, Dusp11, Cds1, Mrtfa, Cntnap1, Ipo9, Zfp113, Lpar5, Lhpp, Speer4e1, Rad50, Elovl3, Dhx36, Mindy3, Hbegf, Plekhb2, Tmem258, Ahnak, Fam185a, Commd5, Ctxn2, Polr3a, Notch4, Kcnip2,
Slc9b1, Slc46a1, Islr2, Cpsf4, Zfp459, Mettl21a, Rbm12b1, Gbp7, Tmem175, Lamb2, Mknk1, Pggt1b, Sgsm2, Tut7, Mat2a, Kansl1l, Emc4, Crlf1, Api5, Slc37a4, Pcf11, Frmd6, Coq9, Rps9, Oxa1l,
Syne2, Fam220a, Fndc5, Pced1b, Nrtn, Nelfa, Serpina3n, Tmem186, Arl2, Casp12, Ppil4, Thpo, Rab18, Zfp874a, Micu1, Ndufaf1, Rb1, Rps6ka4, Cd164l2, Capzb, Ube3c, Tnrc6a, Rgl2, Ythdf3, Cryz,
Arfgap1, Kctd11, Mars2, Ttll7, Dcxr, Nhsl1, Wasl, Ceacam20, Fbxo28, Pigl, Stoml1, Septin10, Slc41a2, Ebp, Paqr6, Nuak1, Gpx1, Wdr89, Slc18a1, Enpp3, BC106179, Ppp1r12c, Ahcyl1, Zc3h3, Kdm3a,
Ric1, Dcst1, Ugt1a6a, Pacrg, Gm5113, Cstf2t, Abhd17a, Mrnip, Gstm1, Tspoap1, Cryzl2, Odf2l, Kifbp, Psma4, Ogdh, Usp12, Cdk5rap1, Slc25a1, Tmem8b, Nhlrc3, Psen1, Acot13, H2-K1, Cdk6, Ppp1cb,
Rab6b, Fuca1, Calml4, Polr1d, Bcl2l2, Rhob, Asb3, Rufy3, Slc7a4, Naa25, Snx27, Med21, Adrm1, Myo19, Cenph, Sfmbt1, Dynlt4, Kansl2, Gemin2, Hemk1, Atg2a, Mettl25b, Xab2, Stard5, Pfn1,
Dusp7, Ip6k1, Ccdc126, Sass6, Zfp397, Tarbp2, Vti1a, Ipo5, Tm4sf4, Sirt1, Acin1, Slc25a22, Cebpa, Atp23, Qsox2, Fdx1, Mxi1, Eefsec, Ifnar2, Ak4, Gnai3, Espl1, Zfp566, Luc7l3, Gys2,
Tssc4, Gbgt1, Mak, Paip2, Fbxl8, Gtf3c1, Bche, Slc12a7, Ddx60, Zfp944, Sox9, Gabarapl1, Eloc, Kank2, Cd9, Ndufa2, Cyb5rl, Gprasp1, Taf5l, Rfx2, Gnao1, Mtf2, Hdac4, Rgs9bp, Thyn1,
Igsf3, Isg15, Dnajc15, Frg1, Hsd11b1, Pkn2, Tnfrsf12a, Pcyox1, Stambpl1, Fastkd2, Hmgb1, Kars1, L3hypdh, Zfp41, Tnrc18, Nr5a2, Csrp1, Heatr6, Snx5, Exoc2, Lamc1, Vangl1, Zdhhc5, Ccdc74a, Capn5,
Fancd2, Cisd3, Gabrr2, Inava, Cmpk2, Eif2s1, Pprc1, Rpl22, Selenoo, Vash2, Zfp101, Naa15, Tax1bp3, Sestd1, Mtmr4, Fxr2, Slc67a2, Pank1, Adi1, Acnat1, Fn3k, Txndc15, Arfip2, Tbkbp1, Phip,
Sgpl1, Mamstr, Dap, Pdpr, Slfn9, Anks4b, B3gnt8, Gsdmd, Mrpl50, Txndc9, Tox2, Fam168a, Bdh1, Abhd12, Slc25a34, Rabac1, Safb2, Slc39a11, Agpat4, Mapk8ip2, Aurka, Cfap52, Eef1g, Arid4a, Kif21a,
Zfp597, Gramd1a, P4htm, Becn1, Cyp51, Pgm3, Lsm6, Ndufb9, Dtx3l, Gata3, Dnlz, Tmem139, Rbak, Prorp, Pla1a, Sema4a, Cep295, Pgrmc1, Sgsm1, Pitpnb, Lrrc39, Arhgap24, Washc1, Chchd4, Tgfb3,
Plagl2, Pld1, Tirap, Kpna6, C8g, Rnf4, Trim14, Nle1, Sdad1, Ciao2a, Rpl17, Rpp25l, Scrib, Fubp1, Zfp46, Thra, Drap1, Tubb3, Camkmt, Zfp593, Nfkb2, Slc49a4, Pfkfb3, Armc10, Rab5a,
Lpcat3, Igsf8, Cenpv, H2ac8, Son, Krtcap3, Tnfaip8l2, Suz12, Carmil1, Arhgap6, Hmga2, Gm19426, Fra10ac1, Atp5mc2, Ppil3, Dnase2b, Ncor2, Haus4, Tmem51, Ctdspl, Sqle, Slc35a4, Sec11c, Sephs1, Nod2,
Trp53i11, Sf3a1, Hs1bp3, Lekr1, Xkr5, Atpaf1, Irf6, Dusp19, Il17c, Plscr1l1, Mttp, Aifm3, Kyat1, Hepacam, Intu, Efna3, Tspan9, Msh2, Batf3, Gm5447, Spout1, Lyrm2, Gda, Tmem11, Gatd1,
Cables2, Tusc2, Stat6, Slc37a3, Ranbp6, Gdpd1, Ssb, Xrcc4, Psma7, Hspb8, Lin37, Tango2, Midn, Chrnb4, Ubap2, Clint1, Tmem205, Gli2, Tmem127, Rpp14, Rwdd2a, Gpam, Cyb561, Sccpdh, Iqank1,
Ddias, Tnfaip8l3, Limd2, Nsa2, Nhej1, Aldh2, Mrpl54, Dhx33, Gm20547, Sumo1, Trim27, Washc3, Rfesd, Ldah, Fkbp4, Xiap, Gan, Eif4ebp1, Focad, Poglut1, Sil1, Tbc1d8b, Entpd1, Cdk11b, Rfx5,
Sdk1, Mical1, Ccdc186, Plp2, Saxo6, Enkur, Ints6, Hnrnpa3, Mettl5, Fuom, Ascl4, Efnb2, Slc39a10, Rasl10b, Serpine1, Pdzd7, Xpo4, Psmd1, Usp34, Rtf1, Mtmr9, Slc25a28, Emc10, Ift88, Btaf1,
Aqr, Dctn5, Snx3, Lzts1, Crbn, Mfsd12, Alg1, Wdr43, Tmem106b, Cdc25a, Mtfr1l, Gnas, Slc25a20, Zbp1, Mcc, Eef1akmt2, Appl1, Clcn3, Nfatc3, Cradd, Bcas3, Dnaja4, Tnfsf12, Elk4, Cyp3a25,
Tgfa, Cic, Gm16253, Myg1, Bcap29, Prpf18, Usp30, Sntb2, Ephb4, Dnm2, Smyd2, Nek8, Mtmr11, Pik3c3, Ddx42, Aldh6a1, Ptcd2, Zup1, Zfp1007, C2, Tmem87b, Kctd5, Sigmar1, Cnksr2, Lifr,
Fam234a, Aebp2, Pold1, Iffo2, Osgepl1, Ier3, Psmb6, Cpsf1, Nudt19, Ift172, Tsn, Mthfd1, Cst3, Myo1d, Sez6l2, Sf3a3, Fam171a2, Clns1a, Prss30, Tor4a, Tas1r1, Unc80, Sh3gl1, Zdhhc17, Zfp688,
Higd1a, Atr, Me1, Terf2, Bclaf3, Atxn2, Atp7b, Gpcpd1, Arhgap18, Npl, Pagr1b, Zrsr2, Zbtb44, Acy1, Fam13a, Rbfa, Cracr2b, Utp14b, Cks2, Haus3, Fhl3, Zcchc7, Marchf2, Letm1, Hexim1,
Sypl1, Arhgdig, Gcnt2, Coprs, Stip1, Tceal8, Abcc5, Calm2, Josd1, Zfp1006, Sri, Slc37a1, Hira, Hmox2, Hmgxb3, Prdm11, Grtp1, Foxn3, Krtcap2, Shld1, Rpl30, Gbp6, Zscan25, Ubl3, Babam1,
Reep3, Usp37, Drosha, Plekhg1, Pdgfrl, Pik3cd, Cct8, Rbpms2, Mrps35, Adgrf1, Fcho2, Sec24d, Hnrnph3, Mrps5, Nckap5, Pdhb, Spag5, Tle4, Itln1, Acaa1a, Ggct, Arhgef18, Gm21992, Fank1, Prdx2,
Mad1l1, Hif3a, Prrc1, Mrps7, Erich4, Cbarp, Aurkaip1, Top2b, Ankrd12, Hmox1, Sike1, Kbtbd7, Mettl4, Ifit1, Nmnat1, Noazfp, Tasor2, Ranbp3, Oser1, Mrps16, Akr1c19, Snx14, Ddx20, Osbpl8, Arpc2,
L1cam, Vcf1, P4ha2, Nfia, Ccdc63, Cd47, Gngt2, Gtf2b, Pes1, Jcad, Cdca3, Zranb1, 1700010I14Rik, Wwp1, Hsd17b7, Zeb1, Armc7, Ap2a1, Acvr2b, Glrx, Shisal2a, Slc6a6, Map2, Syde2, Lsm14a,
Crtc1, Spice1, Acta1, Rabggtb, Zfp689, Zfp280b, Eif2s3x, Nipsnap1, Lin7a, Adgrg2, Bckdk, Card10, Prrc2a, Wdr44, Camkk2, Ccdc51, Uggt1, Atp8b1, Mark2, Igfbp2, Pygb, Sinhcaf, Saysd1, Pip4k2b, Atp8b2,
Teddm2, Rapgef4, Synm, Cfb, Edn3, Ramac, Gstk1, Tm9sf1, Kbtbd8, Pdilt, Nicn1, Pdzk1ip1, Ppp1r26, Mad2l1bp, Ate1, Ccnf, Spaca6, Acvr1, Trim17, Evi2b, Cdc7, Nudt21, Plk5, Dap3, Xrra1,
Zfp738, Hdhd3, Tram2, Nup54, Cxcl16, Fmo4, Tinagl1, Dlg1, Sdhd, Sirpa, Shb, Akr1c13, Pacc1, Arf1, Rad51c, Zfp385b, Orai3, Khnyn, Dpp4, Atf6, Cyp2c54, Ikzf5, H1f2, Serpinb5, Ak2,
Casp8, Nucleolin, Mmd, Rps23, Tmem198b, Cdca2, Dtd1, Syt11, Arhgef39, Ndufb10, Atg4d, Nexn, Hpca, Timm17a, Camta1, Pgm2l1, Shroom3, Dpm2, Zfp830, Srsf11, Hyal1, Trim62, Bbof1, E2f3, Atp11c,
Npy2r
